nonsense mRNA accumulation WBPhenotype:0000508
Caenorhabditis elegans, WormEnrichr library Phenotypes WormBase 2018

Set type: genes associated with a phenotype

Genes (114):
- pept-3 (Peptide transporter 3)
- rps-12 (Small ribosomal subunit protein eS12)
- rps-17 (Small ribosomal subunit protein eS17)
- rpl-5 (Large ribosomal subunit protein uL18)
- smgl-2 (ATP-dependent RNA helicase DHX34)
- rpl-18 (Large ribosomal subunit protein eL18)
- pdcd-2 (MYND-type domain-containing protein)
- E02H1.1 (putative dimethyladenosine transferase)
- rps-15A (Ribosomal Protein, Small subunit)
- ruvb-1 (RuvB-like 1)
- F27C1.3 (Dauer Up-Regulated)
- exos-7 (Ribosomal RNA-processing protein 42)
- sknr-1 (BZIP domain-containing protein)
- pigb-1 (Mannosyltransferase)
- tsr-1 (Xpo1 domain-containing protein)
- smg-8 (Nonsense-mediated mRNA decay factor SMG8)
- rpl-17 (Large ribosomal subunit protein uL22)
- eif-1.A (Eukaryotic translation initiation factor 4C)
- pqn-41 (Polyglutamine-repeat protein pqn-41)
- rps-21 (Small ribosomal subunit protein eS21)
- glp-4 (Valine--tRNA ligase)
- rpac-40 (DNA-directed RNA polymerases I and III subunit RPAC1)
- smn-1 (Tudor domain-containing protein)
- fat-7 (Delta(9)-fatty-acid desaturase fat-7)
- smg-3 (MIF4G domain-containing protein)
- popl-1 (Ribonucleases P/MRP protein subunit popl-1)
- acdh-4 (Short/branched chain specific acyl-CoA dehydrogenase, mitochondrial)
- F31D4.2 (Sugar phosphate phosphatase)
- nbs-1 (FHA domain-containing protein)
- ubc-7 (putative ubiquitin-conjugating enzyme E2 7)
- nhr-61 (Nuclear hormone receptor family member nhr-61;Nuclear receptor)
- T25G3.3 (60S ribosomal export protein NMD3)
- sars-2 (serine--tRNA ligase)
- smg-1 (Serine/threonine-protein kinase smg-1)
- smg-5 (PIN domain-containing protein)
- rpl-7A (Large ribosomal subunit protein eL8)
- K01A6.4 (Glycine Rich Secreted Protein)
- utp-14 (Small-subunit processome)
- rnp-6 (Poly(U)-binding-splicing factor rnp-6)
- ncbp-1 (Nuclear cap-binding protein subunit 1)
- tag-151 (Pre-rRNA-processing protein TSR1 homolog)
- H06I04.3 (Putative rRNA methyltransferase;rRNA methyltransferase)
- nola-3 (Putative H/ACA ribonucleoprotein complex subunit 3)
- haps-1 (Essential protein Yae1 N-terminal domain-containing protein)
- dhcr-7 (7-dehydrocholesterol reductase)
- ctps-1 (CTP synthase)
- Y77E11A.7 (Dynein heavy chain;Dynein heavy chain 1, axonemal;PHD finger protein 10;SET domain-containing protein)
- C23G10.2 (RutC family protein C23G10.2)
- adsl-1 (Adenylosuccinate lyase)
- rpc-2 (DNA-directed RNA polymerase subunit beta)
- rpl-23 (Large ribosomal subunit protein uL14)
- let-611 (DNA-directed RNA polymerase III subunit RPC3)
- rpl-36A (Large ribosomal subunit protein eL42)
- rpl-9 (Large ribosomal subunit protein uL6)
- ruvb-2 (RuvB-like 2)
- B0250.7 (DUF4258 domain-containing protein)
- byn-1 (Cell adhesion protein byn-1)
- rpoa-12 (DNA-directed RNA polymerase subunit)
- emb-9 (Collagen alpha-1(IV) chain)
- rplp-0 (Large ribosomal subunit protein uL10)
- F10E9.4 (uncharacterized protein)
- eat-6 (Sodium/potassium-transporting ATPase subunit alpha)
- rha-2 (Putative ATP-dependent RNA helicase rha-2)
- F57B10.8 (Activator of basal transcription 1)
- eif-1 (SUI1 domain-containing protein)
- rpl-37.1 (Ribosomal protein L37)
- smg-2 (Regulator of nonsense transcripts 1)
- snrp-3 (U1 small nuclear ribonucleoprotein C)
- R10H10.7 (TTI1 C-terminal TPR domain-containing protein)
- Y73B3A.18 (pseudo)
- vha-17 (V-type proton ATPase subunit e)
- K12H4.3 (Ribosome biogenesis protein BRX1 homolog)
- vps-36 (Vacuolar protein-sorting-associated protein 36)
- B0250.3 (pseudo)
- C25A1.16 (uncharacterized protein)
- rrsr-1 (Ribosome biogenesis regulatory protein homolog)
- cars-1 (Cysteine--tRNA ligase, cytoplasmic)
- C48B6.2 (U3 small nucleolar ribonucleoprotein imp3)
- ZK1127.4 (Protein BCCIP homolog)
- B0280.9 (U3 small nucleolar RNA-associated protein 18 homolog)
- smg-4 (UPF3 domain-containing protein)
- Y44F5A.1 (WD repeat-containing protein 55)
- rps-28 (Small ribosomal subunit protein eS28)
- garr-1 (putative H/ACA ribonucleoprotein complex subunit 1-like protein)
- rps-24 (Small ribosomal subunit protein eS24)
- nst-1 (Guanine nucleotide-binding protein-like 3 homolog)
- nol-16 (Nucleolar protein 16)
- rpl-37.2 (Large ribosomal subunit protein eL37)
- rpl-8 (Large ribosomal subunit protein uL2)
- Y49F6B.2 (Fcf2 pre-rRNA processing C-terminal domain-containing protein)
- cyn-12 (Peptidyl-prolyl cis-trans isomerase)
- egl-45 (Eukaryotic translation initiation factor 3 subunit A)
- Y75B8A.7 (U3 small nucleolar ribonucleoprotein MPP10)
- F10E9.5 (uncharacterized protein)
- znf-236 (C2H2-type domain-containing protein)
- spcs-1 (Signal peptidase complex subunit 1)
- fath-1 (Fatty acid 2-hydroxylase)
- Y45F10D.7 (Small-subunit processome Utp21 domain-containing protein)
- rpac-19 (putative DNA-directed RNA polymerases I and III subunit RPAC2)
- F42C5.9 (PH domain-containing protein)
- rrp-8 (Ribosomal RNA-processing protein 8)
- rps-2 (Small ribosomal subunit protein uS5)
- exos-3 (Exosome complex component RRP40)
- pbs-2 (Proteasome subunit beta)
- trd-1 (Tetratricopeptide repeat-containing protein trd-1)
- T07A9.14 (Small ribosomal subunit protein eS24)
- Y92H12BL.1 (TRAM domain-containing protein;Threonylcarbamoyladenosine tRNA methylthiotransferase)
- rps-5 (Small ribosomal subunit protein uS7)
- F26E4.4 (DNA-directed RNA polymerase III subunit RPC4)
- Y61A9LA.10 (Bms1-type G domain-containing protein)
- smg-7 (DNA/RNA-binding domain-containing protein)
- str-219 (pseudo)
- smg-6 (PIN domain-containing protein;PINc domain-containing protein)
- let-716 (rRNA biogenesis protein RRP5)
